Organism: Drosophila melanogaster
Source: Gene Ontology annotations
Aspect: molecular function
Evidence codes: IDA direct assay; IGI genetic interaction; IMP mutant phenotype

Genes annotated directly (7):
- beat-IIa (beaten path IIa): enables, IGI with side-IV, beat-IIb (part of synapse assembly; occurs in postsynaptic membrane) PMID:38381608
- beat-IIb (beaten path IIb): enables, IGI with side-IV, beat-IIa (part of synapse assembly; occurs in postsynaptic membrane) PMID:38381608
- beat-IV (beaten path IV): enables, IMP (part of synapse assembly; occurs in postsynaptic membrane) PMID:38381608
- Nrt (Neurotactin): enables, IDA (has input Ama; part of heterophilic cell-cell adhesion) PMID:10970840
- sdk (sidekick): enables, IMP PMID:29361567
- side-IV (sidestep IV): enables, IGI with beat-IIb (part of synapse assembly; occurs in presynaptic membrane) PMID:38381608
- side-VII (sidestep VII): enables, IMP (part of synapse assembly; occurs in presynaptic membrane) PMID:38381608

GO term: cell adhesion receptor activity
The binding by a cell-adhesion protein on the cell surface to an extracellular matrix component, to mediate adhesion of the cell to the external substrate or to another cell and to initiate intracellular signaling. Cell adhesion receptors include integrins and cadherins.
Identifier: GO:0004895
Parent terms: is a signaling receptor activity; is a cell adhesion mediator activity
